# Lipomatosis, Multiple

Organism: Homo sapiens
Source: DisGeNET, all sources
Class: Neoplastic Process

Score 0.3 or more (2):
- PTEN (phosphatase and tensin homolog)
- BAP1 (BRCA1 associated deubiquitinase 1)

Score 0.1 to 0.3 (2):
MDM2, HMGA2

Score below 0.1, mostly text-mined (50):
LPP, CD6, CDK4, CDKN2A, MEN1, NFIB, H3P10, LEP, TP53, LHFPL6, MIR28, ACAN, BCL2, BRCA1, CD34, CDH5, CKMT2, COL2A1, COMP, CPM, DCN, E2F4, MLANA, GDNF, HMGB1,
HMGA1, IRF1, KCNH1, KRAS, MAZ, PLAG1, PYGM, RASGRF2, RB1, SPP1, STAT5A, STAT5B, UCP1, DYRK2, PDPN, FRS2, SPIN1, AMACR, SETBP1, LRRC4, LRRC3B, MSRB3, TPRG1, MIR3613, MIR4668

UMLS: C3489413
